microRNA set: pentose metabolic process (GO:0019321)
Species: Homo sapiens
Database: miEAA, GO Annotations indirect mature

microRNAs (1):
hsa-miR-26b-5p
